Organism: Homo sapiens
Source: Harmonizome dataset GO Biological Process Annotations
Set type: biological process
Association: gene-biological process associations from curated gene annotations
Measurement: association by literature curation

Genes (14):
ACSS1, ACSS2, ADH1A, ADH1B, ADH1C, ADH4, ADH5, ADH6, ADH7, ALDH1A1, ALDH1B1, ALDH2, ALDH3B1, ALDH3B2

Set: ethanol metabolic process
The chemical reactions and pathways involving ethanol, CH3-CH2-OH, a colorless, water-miscible, flammable liquid produced by alcoholic fermentation. (Gene Ontology, GO_0006067)
Link: http://amigo.geneontology.org/amigo/term/GO:0006067
